Transcription factor: ZNF660 (zinc finger protein 660)
Species: Homo sapiens
Database: ChEA3 tissue library, muscle
Content: genes co-expressed with the factor in samples of this tissue

Co-expressed genes (300):
ZNF562, NOPCHAP1, SMAD2, ZNF382, LCLAT1, RPAP2, ZNF426, DDHD1, ZFP14, ZNF347, INTU, ZNF780A, ZNF480, MMS22L, LRRC57, ZNF493, ZNF37A, ZNF793, CCDC30, PDE6A, ZDHHC15, SHPRH, MAGI2, C4BPB, ALG11,
HELB, ZNF445, ZNF37BP, TIGD1, RP11-124L9.2, KIAA1328, SFXN2, TEX9, CLN5, CEP43, ZNF8, SFT2D2, SLC27A5, CDKL5, GLB1L3, ZNF431, TPH2, FAM228B, ZKSCAN3, ZNF519, ATXN3, POU5F2, RAD51D, PGBD2, RP11-646I6.3,
ACSM2A, SPEF2, ZNF26, ERVW-1, B4GALNT2, SLFN12L, STK33, FSIP2, GALR1, RP11-307A17.2, IGFL4, PRDM5, FRK, EFHC1, NPAP1, SPATA6L, GOLGA2P5, FAM227A, ANKLE1, CTD-2554C21.2, OLA1P3, ADAMTSL3, MTRFR, AL023806.1, SSBP2,
TMC2, ATP9B, ZNF506, AC008072.1, ZNF200, FBXO15, IQCF3, ZNF471, DPY19L2P2, CYP3A5, NIBAN3, PLEKHD1, CCDC125, RP11-536C10.3, SLC14A2, RP11-111M22.2, ODF2L, ZNF571, SRD5A1, CFAP69, FAM241A, AGO3, C2orf81, CCDC171, FGF13,
KYNU, RP11-386I23.1, RNFT2, C12orf76, SSTR2, FCRL5, CCDC169, SLC35E3, RP11-169L17.3, TYW5, RP11-455G16.1, FAM221A, RP11-226E21.4, ANXA13, FMO5, CCDC122, CYB5R4, ZNF527, UNC80, TBC1D32, HLA-DQA1, EFCAB3, OR7D2, ADAM32, SULT1C5P,
CHP2, RDH16, FAM47E, CCDC144A, KLRD1, CYP46A1, WDPCP, PCDHA4, TMEM236, DELEC1, ZNF470, RP11-74M13.4, REDIC1, CSPG4P12, ADGRF1, ZNF788P, UTS2B, WTIP, SERPINA10, TCAF2, ZSCAN30, XRCC2, APOL4, OPHN1, FOXL2NB,
NXNL2, ACSBG1, CCDC148, ZNF891, SCAI, ZNF224, PUS7L, TTC34, CFL1P1, ADH4, KPNA5, MIPOL1, RASEF, GOLGA2P11, PEX26, TRAPPC3L, NPFFR1, MBD5, KIR3DX1, SUCLG2P4, GSTO2, KATNAL2, ZNF713, CRYBB2P1, PATE4,
KCNMB3, INO80C, CA5A, ATP6V0A2, ORC4, CA5B, IKZF3, ASB3, SIGLEC8, RBM28, ZNF611, PRDM7, USP8, SULT1B1, NAPG, CNKSR3, GCSAML, ASTN2, SPTLC3, RPS6KA5, IYD, RP11-749H20.3, C8orf34, ABHD12B, PPIP5K2,
ZNF675, KIF6, CCDC144BP, WDR93, ZBTB8B, ZNF670-ZNF695, ITK, UGT1A1, MCF2L2, CHMP1B2P, KRABD5, TMEM106B, B3GAT1, XKR4, SZT2, KLF8, TCF23, HLA-L, AKR1B15, NME7, EFCAB12, HYKK, MTO1, SLC22A25, HINFP,
BLOC1S6, ZC3H11D, CTD-2311M21.2, FAM111B, RP11-10O17.1, CLLU1, RGR, ACBD7, MARVELD3, MGAT4C, TMEM212, GVQW1, CLEC2D, REL, POTEC, ZNF430, GPALPP1, CCSER1, DYNAP, EYS, TSPAN19, TESPA1, SHC4, WHAMMP3, SLC4A8,
METTL8, MAB21L3, ANKRD36BP2, PDZD9, RP11-9J18.1, EIF4E, ZC3H14, EFCAB6, LINS1, CYB5R5, GK5, PDE12, MCM9, SCD5, NANOGP1, ZNF101, POC1B, HSD17B2, CPN2, WHAMMP2, SACK1F, ZC3H12D, EPB41L4A, C12orf60, PHACTR3,
TEX35, PAAF1, ZNF225, IRAK1BP1, TPK1, ZNF773, STK3, TPTE2P2, ARHGAP15, RP11-47I22.4, RP1-76C18.1, WFDC11, TMEM45A, CYP27C1, KIAA2012, PEAK1, WDR31, DNAH6, PARP15, SPINK9, THUMPD1, AP000705.8, ZNF765, CSMD3, TBC1D8B
